Organism: Homo sapiens
Source: Harmonizome dataset GO Biological Process Annotations
Set type: biological process
Association: gene-biological process associations from curated gene annotations
Measurement: association by literature curation

Genes (7):
- ALKBH2 (alkB homolog 2, alpha-ketoglutarate dependent dioxygenase)
- ALKBH3 (alkB homolog 3, alpha-ketoglutarate dependent dioxygenase)
- MPG (N-methylpurine DNA glycosylase)
- MGMT (O-6-methylguanine-DNA methyltransferase)
- ALKBH1 (alkB homolog 1, histone H2A dioxygenase)
- FTO (FTO alpha-ketoglutarate dependent dioxygenase)
- ASCC3 (activating signal cointegrator 1 complex subunit 3)

Gene set: dna dealkylation involved in dna repair
The repair of alkylation damage, e.g. the removal of the alkyl group at the O6-position of guanine by O6-alkylguanine-DNA alkyltransferase (AGT). (Gene Ontology, GO_0006307)
Link: http://amigo.geneontology.org/amigo/term/GO:0006307
